# SNU899

Organism: Homo sapiens
Source: Harmonizome dataset CCLE Cell Line Gene Mutation Profiles
Set type: cell line
Association: gene-cell line associations by mutation of gene in cell line
Measurement: gene mutation by hybrid capture sequencing

cell line derived from upper_aerodigestive_tract (Cancer Cell Line Encyclopedia)

Genes (98):
ABCA3 ADAM28 ADAM29 ADAMTS18 ADGRG4 AKAP12 AKAP9 ALPK1 ARHGEF10 ATP11A ATP13A5 AURKC CAD CAMK2G CD160 CDK11B CEP43 CHD1 CLTCL1 CRYBG1 CSMD3 CSPG4 CTBP2 CYFIP1 DACH1
EGF EIF2AK3 EPHA1 EPHA6 FASN FGFR2 FMN2 FOXP1 GRIA3 GTSE1 GUCY2C HIF1A HNF1A HOXC13 HSP90AA1 HSP90B1 ILK ITPR2 KAT6B KDM6A KLK7 LRRC2 LRRC7 MAML3 MAP3K14
MAP3K19 MAP3K20 MECOM MSH3 NCAM1 NEK3 NPM1 NR1H2 NR3C1 NSD1 NTRK2 OBSCN PAK5 PAX3 PCSK7 PDK4 PEX5L PIK3C2A PIK3C2B PIK3CG PMS1 PRKCH PRKDC PRP4K RGL1
RIPK4 ROBO1 RPS6KA5 RUNX1T1 SCYL2 SIRAL2 SIX4 SKP2 SMO SP140 STIL STK25 STK31 TIE1 TMEM123 TP63 TPH1 TRPS1 TSC1 TTN VEGFC WEE2 YAP1
